Organism: Homo sapiens
Source: Enrichr library Rare Diseases AutoRIF ARCHS4 Predictions
Set type: genes associated with a disease
Resource: https://amp.pharm.mssm.edu/geneshot/

Genes (200):
A1BG, A1CF, A2M, AADAC, ABCB11, ABCB4, ABCC6, ABCG5, ABCG8, ACOT12, ACOX2, ACSM2A, ACSM2B, ACSM5, ADH1A, ADH1B, ADH1C, ADH4, ADH6, AFM, AGT, AGXT, AGXT2, AKR1C4, ALB,
ALDH4A1, AMBP, AMDHD1, ANG, ANGPTL3, AOX1, APCS, APOA5, APOC1, APOC2, APOC3, APOC4-APOC2, APOF, APOH, ARG1, ASGR1, ASGR2, BAAT, BHMT, BHMT2, C1R, C1RL, C1S, C2, C3,
C3P1, C4A, C4B, C4BPA, C4B_2, C5, C6, C8A, C8B, C9, CFB, CFH, CFHR1, CFHR2, CFHR3, CFHR4, CFHR5, CFI, CP, CPB2, CREB3L3, CYP2A6, CYP2B6, CYP2C18, CYP2C19,
CYP2C8, CYP2C9, CYP2D6, CYP2E1, CYP4A11, CYP4A22, CYP4F12, CYP4F2, CYP4F3, CYP8B1, DMGDH, DPYS, EHHADH, ENTPD5, EPHX1, F11, F12, F13B, F2, F5, F7, F9, FCN2, FGA, FGB,
FGG, FGL1, FMO3, FMO5, FTCD, G6PC1, GBP7, GCKR, GJB1, GLYAT, GLYCTK, GNMT, GYS2, H6PD, HAO1, HAO2, HGD, HGFAC, HNF4A, HP, HPD, HPN, HPR, HPX, HRG,
HSD17B6, INHBC, ITIH1, ITIH2, ITIH3, ITIH4, KHK, KNG1, LPA, LRG1, MAOB, MASP2, MAT1A, MBL2, MLXIPL, MST1, MST1P2, MTND4P20, NAT2, NR1H4, NR1I2, OIT3, ORM1, ORM2, OTC,
PAH, PCK1, PCK2, PGLYRP2, PLG, PLGLB2, PON1, PROC, PRODH2, RBP5, RGN, RP11-35N6.6, RP4-608O15.3, RP5-966M1.6, SAA4, SDS, SEC16B, SELENOP, SERPINA1, SERPINA10, SERPINA11, SERPINA3, SERPINA4, SERPINA7, SERPINC1,
SERPIND1, SERPINF2, SERPING1, SLC22A1, SLC22A7, SLC25A47, SLC28A1, SLC2A2, SLC38A3, SLCO1B1, TAT, TDO2, TF, TFR2, TMEM176A, TMPRSS6, TMT1A, UGT1A1, UGT1A3, UGT1A4, UGT2B10, UGT2B4, UGT2B7, UROC1, VTN

Gene list: Hypocomplementemic urticarial vasculitis
